Compound: rT3
Species: Homo sapiens
Database: Probes & Drugs

Targets (6):
- SLC6A1 (solute carrier family 6 member 1): cellular pActivity 4.89
- KMT2A (lysine methyltransferase 2A): biochemical pActivity 4.55
- THRA (thyroid hormone receptor alpha): agonist
- MEN1 (menin 1): biochemical pActivity 4.55
- BLM (BLM RecQ like helicase): biochemical pActivity 4.85
- THRB (thyroid hormone receptor beta): agonist; biochemical pActivity 7.34
